Organism: Homo sapiens
Source: ChEA3 tissue library, breast
Content: genes co-expressed with the factor in samples of this tissue

Co-expressed genes (300):
AC073464.4, RP11-208C17.4, VN1R6P, ELK1P1, CTD-2151A2.2, OR4U1P, ANKMY1, RP11-323I15.3, RP11-168P6.2, RP11-140I16.2, HNRNPKP3, PCNPP2, RPL19P1, TSEN15P1, RBPJP7, GRM8, AIFM1P1, CTBP2P5, STATH, RP11-366M4.12, GAPDHP57, CASP1P1, RP11-270B14.1, MEP1B, LRP4,
FAM43B, RP11-172C16.5, UBE3D, MPST, RP11-700E23.3, UBE2DNL, RP11-235D19.2, RP11-552J9.6, CLRN1, TEP1, RP11-548K12.9, IQSEC3P1, USP17L19, SNRPCP6, AC074367.1, RP13-177J6.1, RP13-177J6.2, RP11-544A12.5, OR8B3, EVPLL, OR2W6P, DRP2, OR8B10P, MTCYBP15, SPATA31A5,
OR5B1P, RP11-81A1.3, IZUMO3, WDR70, MTND4P19, RP11-263I1.1, CUL4AP1, BRDTP1, RP11-170L3.6, SPHAR, RP11-434D2.11, RP4-533D7.3, CROCCP5, CNN2P8, RPS27P1, PIGFP3, OR7E145P, CDCA4P3, AC007064.25, TSBP1, CORO2B, SAXO5, RP11-34H11.6, RPL7P14, AC004911.2,
AC084121.17, MTND6P7, MTCYBP27, RP11-638I8.1, RP11-134G8.2, TBC1D3P4, RP11-375A20.1, RBPJP2, RP11-359H3.4, H3P44, GRK7, IGHV3OR16-15, OFD1P6Y, TRBV6-8, FKBP4P1, RP11-652G5.1, ZFYVE19, ITGAD, CNN2P6, MYO1A, TRIM51HP, CARINH, SGF29, RPL23AP84, YBX1P8,
RPL7P53, RP11-1348G14.7, OR5B15P, RP11-235E17.5, RP11-498D10.8, RP11-174O3.4, LYZL4, IKZF4, DCLK3, RPS3AP39, RP11-84O12.2, MAPK6P4, SEC14L4, IAPP, SLC10A3, GXYLT1P5, CMA1, PRM1, NTF6A, TBC1D3P3, RWDD2A, CTC-559E9.12, SHC1P2, ASS1P5, C19orf81,
AK3P4, GAGE12C, GAGE12D, OR2B8, CH17-38B12.4, GDPD3, RP11-15H7.2, BPIFA3, RP4-604G5.3, RP11-158O16.1, CTD-2089O24.2, RP11-159H22.1, RP11-40G16.1, NEDD9, TSPAN16, RBPJP6, RFT1, HNRNPA1P42, TPMT, RPS7P5, FRRS1L, OR8B2, RDM1, AKT2, FHL5,
RP11-702C7.1, RP11-665E10.1, RP11-101E19.8, OR9A3P, MTND6P15, HSPA8P16, RPL7P48, CYP4F60P, RPL23AP45, DIRAS2, ZNF285CP, CTNNA1P1, RP13-672B3.2, CD33, ZMYND19P1, RNF121, PACRG, PRAC2, RP11-310N16.1, ARHGAP28, RP11-562A8.1, PCCA, LIPI, GPR149, RP11-434D2.8,
NME7, AC074019.2, TAGLN2, CR1, CTD-3006G17.2, PRPSAP1, NSUN5, RPS17P14, CSMD2, ANKRD60, PRR14, USP41P, DMRT2, RP13-383K5.4, RP11-198M15.1, RP11-434D2.10, IGKV3D-31, RPL3P2, RP5-837I24.5, BTF3P6, TOMM20P4, NUAK2, CRTC1, CLCN2, FBXO11,
PEAK1, RPL23AP76, LINC00431, CASP1P2, MTND6P12, AOX2P, RP11-305L7.5, RP11-254G11.1, ZNF72BP, CYP4F32P, OR2H1, HPS4, HLA-W, PRAMEF36P, ZNF800, TRBV6-3, STARD9, TRIM66, IMMP1L, RP11-369K16.1, SLC13A2, AC004129.9, RP11-113D6.10, ABC7-42404400C24.1, SEPSECS,
AP000687.1, TPTE2P1, BCAS4, TERB1, GPX6, PPBPP1, DRICH1, RP11-532L16.1, TRBV25-1, SHLD1, REDIC1, ABHD12, PRSS37, LURAP1, EDDM3A, NCR1, IL15, RP11-473P24.2, DPEP2, TOMM20P3, RPL7P15, INTS4, THUMPD1, RPL21P111, USP17L21,
ECT2L, KCNK10, CTC-479C5.12, BLK, CTC-470C15.1, SLC12A8, DGCR5, AC156455.2, RP11-586D19.1, AKAP6, RP11-157L3.11, MEX3C, RPL7P16, PDCL, RPL7P36, LRRC43, RPAP1, FBXO5, ZNF414, SPSB4, YAF2, KLKP1, RP11-73E6.2, CYP2C19, CPT2,
EIF5AP4, AC093642.5, RPL23AP24, CIDECP1, RPL21P120, ADGRD2, CSTL1, OR51E2, OR4G1P, ZPR1P1, RBFA, UBE2G1, RP11-613M10.9, ZNF37A, ZNF75BP, RP11-754I20.3, STARP1, CMTM1, LRRC37A11P, AC008132.14, CLLU1, CTNNA3, CCR6, SMIM31, HNRNPA1P50

Transcription factor: DMRTC2 (DMRT like family C2)
